EEFSEC (Homo sapiens): relations recorded in curated interaction databases

EEFSEC interacts with ATG16L1 (BioGRID) [PMID 30196744]; BCAT1 (BioGRID) [PMID 35831314]; CD6 (BioGRID) [PMID 33961781]; CFTR (IntAct) [PMID 36012204]; CLUH (BioGRID) [PMID 35831314]; DDRGK1 (BioGRID) [PMID 32807901]; DDX39A (BioGRID) [PMID 32393512]; DYNLT1 (BioGRID) [PMID 35831314]; EFTUD2 (BioGRID) [PMID 26344197]; ENG (IntAct/BioGRID) [PMID 31540324]; ESR1 (IntAct/BioGRID) [PMID 31527615]; FBXW7 (BioGRID) [PMID 33658012]; GAN (BioGRID) [PMID 26460568]; HDLBP (BioGRID) [PMID 36244648]; HNRNPU (IntAct/BioGRID) [PMID 26496610]; HSPA8 (BioGRID) [PMID 33961781]; INS (BioGRID) [PMID 32457219]; MRPL46 (BioGRID) [PMID 35831314]; MYCN (BioGRID) [PMID 35013218]; NPEPPS (BioGRID) [PMID 35831314]; NUDT21 (BioGRID) [PMID 22939629]; NXF1 (BioGRID) [PMID 22658674]; PABPC1 (IntAct) [PMID 26496610]; PARD6B (IntAct/BioGRID) [PMID 26496610]; PCF11 (BioGRID) [PMID 26344197].
EEFSEC interacts with PLEKHA4 (BioGRID) [PMID 31091453]; POLR1B (BioGRID) [PMID 26344197]; POLR2A (BioGRID) [PMID 26344197]; POLR2B (BioGRID) [PMID 26344197]; PRKN (BioGRID) [PMID 35256949]; PTEN (BioGRID) [PMID 30631154]; RAF1 (BioGRID) [PMID 36244648]; RNF214 (BioGRID) [PMID 33961781]; RPL9 (BioGRID) [PMID 26344197]; RPL9P7 (BioGRID) [PMID 26344197]; RPL9P8 (BioGRID) [PMID 26344197]; RPS20 (BioGRID) [PMID 26344197]; RPS3 (BioGRID) [PMID 26344197]; SNRNP70 (BioGRID) [PMID 29802200]; SNW1 (IntAct) [PMID 20467437]; SOX17 (IntAct/BioGRID) [PMID 26496610]; STAU1 (BioGRID) [PMID 36232890]; TERF2 (BioGRID) [PMID 20811636]; TFAP2A (BioGRID) [PMID 26344197]; TRIM67 (BioGRID) [PMID 36215168]; TRPT1 (BioGRID) [PMID 22939629]; UBAC1 (BioGRID) [PMID 35831314]; WDR5 (BioGRID) [PMID 33022573]; ZRANB1 (BioGRID) [PMID 35944360].